negative regulation of interleukin-18 production
Homo sapiens, Gene Ontology annotations

Any process that stops, prevents, or reduces the frequency, rate, or extent of interleukin-18 production.

Identifier: GO:0032701
Synonyms: down regulation of interleukin-18 production; down-regulation of interleukin-18 production; downregulation of interleukin-18 production; negative regulation of IL-18 production
Parent terms: is a negative regulation of cytokine production; is a regulation of interleukin-18 production
Regulates: negatively regulates interleukin-18 production
Aspect: biological process
Evidence codes: IDA direct assay; TAS traceable author statement

Genes annotated directly (5):
- CD84 (CD84 molecule): involved in, IDA PMID:22068234
- IL10 (interleukin 10): involved in, TAS PMID:19262501
- MIR197 (microRNA 197): acts upstream of, IDA (occurs in monocyte) PMID:23710316 | involved in, IDA (causally upstream of negative regulation of interleukin-18 production; occurs in monocyte) PMID:23710316
- MIR411 (microRNA 411): involved in, IDA PMID:25231602
- MT-RNR2 (mitochondrially encoded 16S RNA): involved in, IDA PMID:32923762
